PMC9538974-JCB 202111137 TableS3.xlsx-AD16 EX527 Up Genes GO BP-Unnamed 126
Homo sapiens, Enrichr library Rummagene signatures

Study: PMC9538974
Set type: gene sets mined from supplementary tables of open-access papers
Resource: https://rummagene.com/

Labelled up (19):
- CDC14B (cell division cycle 14B)
- CDC14C (cell division cycle 14C)
- COL14A1 (collagen type XIV alpha 1 chain)
- CPNE7 (copine 7)
- GDNF (glial cell derived neurotrophic factor)
- LRRK1 (leucine rich repeat kinase 1)
- MAP3K5 (mitogen-activated protein kinase kinase kinase 5)
- MAP3K6 (mitogen-activated protein kinase kinase kinase 6)
- NCOR2 (nuclear receptor corepressor 2)
- PLEKHG5 (pleckstrin homology and RhoGEF domain containing G5)
- RAB3B (RAB3B, member RAS oncogene family)
- SIPA1L2 (signal induced proliferation associated 1 like 2)
- SLC11A2 (solute carrier family 11 member 2)
- SLC38A1 (solute carrier family 38 member 1)
- SPIRE1 (spire type actin nucleation factor 1)
- STEAP3 (STEAP3 metalloreductase)
- TRIM25 (tripartite motif containing 25)
- ULK1 (unc-51 like autophagy activating kinase 1)
- ZNF106 (zinc finger protein 106)
